Gene list: negative regulation of biomineral tissue development
Species: Homo sapiens
Database: Harmonizome dataset GO Biological Process Annotations 2025
Description: Any process that stops, prevents, or reduces the frequency, rate or extent of biomineral tissue development, the formation of hard tissues that consist mainly of inorganic compounds. (Gene Ontology, GO_0070168)
Link: http://amigo.geneontology.org/amigo/term/GO:0070168
Set type: biological process
Association: gene-biological process associations from curated gene annotations
Measurement: association by literature curation

Genes (22):
- ASPN (asporin)
- PTK2B (protein tyrosine kinase 2 beta)
- NANOS3 (nanos C2HC-type zinc finger 3)
- ECM1 (extracellular matrix protein 1)
- CCL3 (C-C motif chemokine ligand 3)
- STATH (statherin)
- BCOR (BCL6 corepressor)
- ROCK2 (Rho associated coiled-coil containing protein kinase 2)
- ENPP1 (ectonucleotide pyrophosphatase/phosphodiesterase 1)
- TGFB1 (transforming growth factor beta 1)
- HEY2 (hes related family bHLH transcription factor with YRPW motif 2)
- NOTCH1 (notch receptor 1)
- CCR1 (C-C motif chemokine receptor 1)
- GAS6 (growth arrest specific 6)
- ROCK1 (Rho associated coiled-coil containing protein kinase 1)
- GREM1 (gremlin 1, DAN family BMP antagonist)
- AHSG (alpha 2-HS glycoprotein)
- SOX9 (SRY-box transcription factor 9)
- SRGN (serglycin)
- TRPM4 (transient receptor potential cation channel subfamily M member 4)
- FGF23 (fibroblast growth factor 23)
- HEY1 (hes related family bHLH transcription factor with YRPW motif 1)
